positive regulation of megakaryocyte differentiation (GO:0045654)
Homo sapiens, miEAA, GO Annotations indirect mature

microRNAs (152):
hsa-let-7a-2-3p, hsa-let-7a-3p, hsa-let-7b-3p, hsa-let-7b-5p, hsa-let-7f-1-3p, hsa-let-7f-2-3p, hsa-let-7g-3p, hsa-miR-106a-5p, hsa-miR-106b-5p, hsa-miR-1185-1-3p, hsa-miR-1185-2-3p, hsa-miR-1228-3p, hsa-miR-124-3p, hsa-miR-1267, hsa-miR-127-5p, hsa-miR-1277-5p, hsa-miR-128-3p, hsa-miR-129-5p, hsa-miR-130a-5p, hsa-miR-1323, hsa-miR-135a-5p, hsa-miR-135b-5p, hsa-miR-139-5p, hsa-miR-1468-3p, hsa-miR-153-5p,
hsa-miR-17-5p, hsa-miR-181a-5p, hsa-miR-182-3p, hsa-miR-183-3p, hsa-miR-187-5p, hsa-miR-190a-3p, hsa-miR-2054, hsa-miR-20a-3p, hsa-miR-20a-5p, hsa-miR-20b-5p, hsa-miR-21-5p, hsa-miR-2110, hsa-miR-216a-3p, hsa-miR-218-5p, hsa-miR-223-5p, hsa-miR-23a-3p, hsa-miR-23b-3p, hsa-miR-23c, hsa-miR-24-3p, hsa-miR-27a-3p, hsa-miR-27b-3p, hsa-miR-300, hsa-miR-302f, hsa-miR-3119, hsa-miR-3123,
hsa-miR-3150a-3p, hsa-miR-3160-3p, hsa-miR-3163, hsa-miR-32-5p, hsa-miR-329-3p, hsa-miR-335-5p, hsa-miR-33a-5p, hsa-miR-3609, hsa-miR-3613-3p, hsa-miR-362-3p, hsa-miR-3622a-3p, hsa-miR-3622b-3p, hsa-miR-367-5p, hsa-miR-3672, hsa-miR-3681-3p, hsa-miR-374a-5p, hsa-miR-374c-3p, hsa-miR-381-3p, hsa-miR-3919, hsa-miR-3924, hsa-miR-3928-5p, hsa-miR-3941, hsa-miR-410-3p, hsa-miR-4260, hsa-miR-4271,
hsa-miR-4325, hsa-miR-4328, hsa-miR-4423-5p, hsa-miR-4452, hsa-miR-4486, hsa-miR-4487, hsa-miR-450a-2-3p, hsa-miR-4511, hsa-miR-4524a-3p, hsa-miR-4649-5p, hsa-miR-4668-3p, hsa-miR-4684-5p, hsa-miR-4724-5p, hsa-miR-4725-3p, hsa-miR-4734, hsa-miR-4766-3p, hsa-miR-4768-5p, hsa-miR-4789-3p, hsa-miR-4789-5p, hsa-miR-4793-3p, hsa-miR-4796-3p, hsa-miR-4797-5p, hsa-miR-484, hsa-miR-490-3p, hsa-miR-5002-5p,
hsa-miR-5007-5p, hsa-miR-5011-5p, hsa-miR-511-3p, hsa-miR-519d-3p, hsa-miR-526b-3p, hsa-miR-544b, hsa-miR-548a-3p, hsa-miR-548ah-5p, hsa-miR-548ar-3p, hsa-miR-548az-3p, hsa-miR-548az-5p, hsa-miR-548c-3p, hsa-miR-548e-3p, hsa-miR-548e-5p, hsa-miR-548f-3p, hsa-miR-548l, hsa-miR-548n, hsa-miR-548o-3p, hsa-miR-548p, hsa-miR-548t-5p, hsa-miR-5572, hsa-miR-558, hsa-miR-5580-3p, hsa-miR-5582-3p, hsa-miR-5692a,
hsa-miR-582-5p, hsa-miR-590-5p, hsa-miR-593-3p, hsa-miR-603, hsa-miR-6501-5p, hsa-miR-6514-3p, hsa-miR-6729-5p, hsa-miR-6763-5p, hsa-miR-6780b-5p, hsa-miR-6806-3p, hsa-miR-6809-3p, hsa-miR-6810-5p, hsa-miR-6833-3p, hsa-miR-6857-5p, hsa-miR-6864-3p, hsa-miR-6869-5p, hsa-miR-6894-3p, hsa-miR-744-3p, hsa-miR-7851-3p, hsa-miR-8055, hsa-miR-8485, hsa-miR-888-5p, hsa-miR-92a-3p, hsa-miR-92b-3p, hsa-miR-93-5p,
hsa-miR-939-3p, hsa-miR-98-3p
